Organism: Homo sapiens
Source: miEAA, miRPathDB KEGG mature

microRNAs (19):
hsa-miR-208b-3p, hsa-miR-4789-5p, hsa-miR-30a-5p, hsa-miR-451a, hsa-miR-199a-5p, hsa-miR-125a-5p, hsa-miR-196b-5p, hsa-miR-892b, hsa-miR-203a-3p, hsa-miR-126-3p, hsa-miR-200c-3p, hsa-miR-125b-5p, hsa-miR-199a-3p, hsa-miR-221-3p, hsa-miR-7-5p, hsa-miR-143-3p, hsa-miR-550a-3p, hsa-miR-19a-3p, hsa-miR-450a-2-3p

microRNA set: Type II diabetes mellitus
